methylcytosine dioxygenase activity (GO:0070579)
Homo sapiens, miEAA, GO Annotations indirect mature

microRNAs (140):
- hsa-miR-101-3p
- hsa-miR-106b-3p
- hsa-miR-106b-5p
- hsa-miR-1202
- hsa-miR-1249-5p
- hsa-miR-1253
- hsa-miR-125b-5p
- hsa-miR-1277-5p
- hsa-miR-1297
- hsa-miR-1305
- hsa-miR-1306-5p
- hsa-miR-141-3p
- hsa-miR-142-3p
- hsa-miR-148a-5p
- hsa-miR-149-3p
- hsa-miR-154-5p
- hsa-miR-15a-5p
- hsa-miR-15b-5p
- hsa-miR-16-5p
- hsa-miR-17-5p
- hsa-miR-181c-3p
- hsa-miR-185-3p
- hsa-miR-190a-3p
- hsa-miR-193a-3p
- hsa-miR-193b-3p
- hsa-miR-195-5p
- hsa-miR-1972
- hsa-miR-205-3p
- hsa-miR-2053
- hsa-miR-20a-5p
- hsa-miR-20b-5p
- hsa-miR-21-5p
- hsa-miR-2110
- hsa-miR-218-2-3p
- hsa-miR-22-3p
- hsa-miR-26a-5p
- hsa-miR-26b-5p
- hsa-miR-29a-3p
- hsa-miR-29b-3p
- hsa-miR-29c-3p
- hsa-miR-3065-3p
- hsa-miR-3065-5p
- hsa-miR-30a-5p
- hsa-miR-31-3p
- hsa-miR-3136-5p
- hsa-miR-3148
- hsa-miR-3150a-5p
- hsa-miR-3150b-5p
- hsa-miR-3151-5p
- hsa-miR-3153
- hsa-miR-3177-3p
- hsa-miR-3194-5p
- hsa-miR-323b-5p
- hsa-miR-335-5p
- hsa-miR-338-3p
- hsa-miR-3613-3p
- hsa-miR-3617-5p
- hsa-miR-3677-3p
- hsa-miR-3679-3p
- hsa-miR-3686
- hsa-miR-374a-5p
- hsa-miR-378a-5p
- hsa-miR-3924
- hsa-miR-3944-3p
- hsa-miR-3972
- hsa-miR-410-5p
- hsa-miR-421
- hsa-miR-4263
- hsa-miR-4267
- hsa-miR-4271
- hsa-miR-4272
- hsa-miR-4283
- hsa-miR-4439
- hsa-miR-4446-5p
- hsa-miR-4465
- hsa-miR-4489
- hsa-miR-4492
- hsa-miR-4498
- hsa-miR-4511
- hsa-miR-4513
- hsa-miR-454-3p
- hsa-miR-4650-5p
- hsa-miR-4667-5p
- hsa-miR-4668-5p
- hsa-miR-4700-5p
- hsa-miR-4710
- hsa-miR-4725-3p
- hsa-miR-4728-5p
- hsa-miR-4735-5p
- hsa-miR-4738-5p
- hsa-miR-4743-5p
- hsa-miR-4775
- hsa-miR-4778-5p
- hsa-miR-484
- hsa-miR-494-5p
- hsa-miR-5001-5p
- hsa-miR-5011-5p
- hsa-miR-505-3p
- hsa-miR-508-5p
- hsa-miR-5186
- hsa-miR-519d-3p
- hsa-miR-548b-3p
- hsa-miR-5571-5p
- hsa-miR-5584-5p
- hsa-miR-5587-5p
- hsa-miR-564
- hsa-miR-5697
- hsa-miR-576-5p
- hsa-miR-583
- hsa-miR-584-5p
- hsa-miR-590-3p
- hsa-miR-605-3p
- hsa-miR-6074
- hsa-miR-627-3p
- hsa-miR-629-3p
- hsa-miR-641
- hsa-miR-6733-5p
- hsa-miR-6736-3p
- hsa-miR-6739-5p
- hsa-miR-6770-5p
- hsa-miR-6780b-5p
- hsa-miR-6785-5p
- hsa-miR-6797-5p
- hsa-miR-6801-5p
- hsa-miR-6813-3p
- hsa-miR-6855-3p
- hsa-miR-6857-3p
- hsa-miR-6867-3p
- hsa-miR-6883-5p
- hsa-miR-7-5p
- hsa-miR-7159-5p
- hsa-miR-758-5p
- hsa-miR-762
- hsa-miR-766-3p
- hsa-miR-7855-5p
- hsa-miR-8089
- hsa-miR-877-5p
- hsa-miR-92a-3p
- hsa-miR-93-5p
- hsa-miR-98-5p
